femur epiphysis
Mus musculus, Alliance of Genome Resources curated wild-type expression

Identifier: EMAPA:37539
Parent terms: is a long bone epiphysis; part of femur
Aspect: anatomical structure

Genes expressed here (12):
- Ucma (upper zone of growth plate and cartilage matrix associated): (TS28, immunohistochemistry) PMID:22155508; (TS23, immunohistochemistry) PMID:22155508; 3 more
- Timp1 (tissue inhibitor of metalloproteinase 1): (TS28, immunohistochemistry) PMID:11052264
- Fn1 (fibronectin 1): (TS28, immunohistochemistry) PMID:16836587
- Col2a1 (collagen, type II, alpha 1): (TS26, immunohistochemistry) PMID:21538020
- Dmp1 (dentin matrix protein 1): (TS28, knock-in reporter) PMID:37036533
- Tgm2 (transglutaminase 2, C polypeptide): (TS26, western) PMID:18594942
- Vcam1 (vascular cell adhesion molecule 1): (TS28, immunohistochemistry) PMID:16836587
- Atf5 (activating transcription factor 5): (TS28, RT-PCR) PMID:19712269
- F13a1 (coagulation factor XIII, A1 subunit): (TS26, western) PMID:18594942
- Tgfb1 (transforming growth factor, beta 1): (TS26, western) PMID:18594942
- Timp2 (tissue inhibitor of metalloproteinase 2): (TS28, immunohistochemistry) PMID:11052264
- Reck (reversion-inducing-cysteine-rich protein with kazal motifs): (TS24, RNA in situ) PMID:17298979
